UC-6 iModulon
Vibrio natriegens ATCC 14048, iModulonDB, dataset precise104

Function: Unknown
Category: Uncharacterized
Method: independent component analysis of an RNA expression compendium
Expression variance explained: 0.40%

Member genes:
- PN96_RS00935: LysE/ArgO family amino acid transporter [Function unknown]
- PN96_RS06875: MFS transporter [Amino acid transport and metabolism]
- PN96_RS06880: DUF1415 domain-containing protein [Function unknown]
